resistance to caffeine (part 1 of 2)
Schizosaccharomyces pombe, PomBase single-locus phenotype annotations

An increased chemical resistance phenotype observed in the vegetative growth phase of the life cycle in which cells grow in the presence of a higher concentration of caffeine than normal.

Identifier: FYPO:0000073
Synonyms: resistance to caffeine during vegetative growth; resistant to caffeine
Parent terms: is a increased resistance to chemical during vegetative growth
Child terms with annotated genes: resistance to caffeine during cellular response to hydroxyurea (7)

Genes whose perturbation gives this phenotype (488):
- vps20: vps20delta (deletion, cell growth assay) PMID:37787768
- SPOM_SPCC1259.16: SPCC1259.16delta (deletion, cell growth assay) PMID:37787768
- sds21: sds21delta (deletion, cell growth assay) PMID:37787768
- sqs1: sqs1delta (deletion, cell growth assay) PMID:37787768
- ppn1 (cleavage and polyadenylation specificity factor complex-associated protein): ppn1delta (deletion, cell growth assay) PMID:37787768
- SPOM_SPAC2E12.03C: SPAC2E12.03cdelta (deletion, cell growth assay) PMID:37787768
- eki1: eki1delta (deletion, cell growth assay) PMID:37787768
- sdh8 (protein Sdh8): sdh8delta (deletion, cell growth assay) PMID:37787768
- spo9: spo9delta (deletion, cell growth assay) PMID:37787768
- sgt2: sgt2delta (deletion, cell growth assay) PMID:37787768
- cgs2: cgs2delta (deletion, cell growth assay) PMID:37787768
- cps3: cps3delta (deletion, cell growth assay) PMID:37787768
- hsp3104: hsp3104delta (deletion, cell growth assay) PMID:37787768
- mas5: mas5delta (deletion, cell growth assay) PMID:37787768
- mug27: mug27delta (deletion, cell growth assay) PMID:37787768
- atg1802: atg1802delta (deletion, cell growth assay) PMID:37787768
- gyp3: gyp3delta (deletion, cell growth assay) PMID:37787768
- tsc1: tsc1delta (deletion, cell growth assay) PMID:37787768
- hba1: hba1+ (wild_type, Overexpression, cell growth assay) PMID:12896976; caf1-21 (partial_amino_acid_deletion, Not assayed or wild type, cell growth assay) PMID:9211790; caf1-21 (partial_amino_acid_deletion, Not assayed or wild type, cell growth assay) PMID:9894913; 3 more
- dsk1: dsk1delta (deletion, cell growth assay) PMID:37787768
- psy2: psy2delta (deletion, cell growth assay) PMID:37787768
- acp1: acp1delta (deletion, cell growth assay) PMID:37787768
- hap2: hap2delta (deletion, cell growth assay) PMID:37787768
- gcn1: gcn1delta (deletion, cell growth assay) PMID:37787768
- coa6 (cytochrome c oxidase subunit VIb related protein): coa6delta (deletion, cell growth assay) PMID:37787768
- eaf6 (NuA4 histone acetyltransferase complex subunit Eaf6): eaf6delta (deletion, cell growth assay) PMID:37787768
- rga3: rga3delta (deletion, cell growth assay) PMID:37787768
- lsb5: lsb5delta (deletion, cell growth assay) PMID:37787768
- cbs2: cbs2delta (deletion, cell growth assay) PMID:37787768
- ptr2: ptr2delta (deletion, cell growth assay) PMID:37787768
- vps29 (retromer complex subunit Vps29): vps29delta (deletion, cell growth assay) PMID:37787768
- nup184: nup184delta (deletion, cell growth assay) PMID:37787768
- hht2: hht2delta (deletion, cell growth assay) PMID:37787768
- SPOM_SPAC1B3.15C: SPAC1B3.15cdelta (deletion, cell growth assay) PMID:37787768
- rps2602: rps2602delta (deletion, cell growth assay) PMID:37787768
- qcr9: qcr9delta (deletion, cell growth assay) PMID:37787768
- nrd1: nrd1delta (deletion, cell growth assay) PMID:37787768
- SPOM_SPBC17A3.05C (J domain-containing protein): SPBC17A3.05cdelta (deletion, cell growth assay) PMID:37787768
- ftp105: hid1delta (deletion, cell growth assay) PMID:37787768
- SPOM_SPCC794.15 (uncharacterized protein): SPCC794.15delta (deletion, cell growth assay) PMID:37787768
- sdh1: sdh1delta (deletion, cell growth assay) PMID:37787768
- SPOM_SPAP32A8.02: SPAP32A8.02delta (deletion, cell growth assay) PMID:37787768
- glc8: glc8delta (deletion, cell growth assay) PMID:37787768
- cbp7: cbp7delta (deletion, cell growth assay) PMID:37787768
- mug124: mug124delta (deletion, cell growth assay) PMID:37787768
- cti6: cti6delta (deletion, cell growth assay) PMID:37787768
- spo5: spo5delta (deletion, cell growth assay) PMID:37787768
- gma12: gma12delta (deletion, cell growth assay) PMID:37787768
- mug161: mug161delta (deletion, cell growth assay) PMID:37787768
- tum1: tum1delta (deletion, cell growth assay) PMID:37787768
- set10: set10delta (deletion, cell growth assay) PMID:37787768
- SPOM_SPBC1604.03C (uncharacterized protein): SPBC1604.03cdelta (deletion, cell growth assay) PMID:37787768
- not11: not11delta (deletion, cell growth assay) PMID:37787768
- pmr1: pmr1delta (deletion, cell growth assay) PMID:37787768
- pap1: caf3-89 (amino_acid_mutation, Not assayed or wild type, cell growth assay) PMID:14758541; caf3-89 (amino_acid_mutation, Not assayed or wild type, cell growth assay) PMID:9211790; pap1+ (wild_type, Overexpression, cell growth assay) PMID:8569688; 3 more
- SPOM_SPAC16A10.03C (Pep5/Vps11-like zinc finger domain-containing protein): SPAC16A10.03cdelta (deletion, cell growth assay) PMID:37787768
- uro1: uro1delta (deletion, cell growth assay) PMID:37787768
- dip1: dip1delta (deletion, cell growth assay) PMID:37787768
- csx1: csx1delta (deletion, cell growth assay) PMID:37787768
- SPOM_SPAC1399.06: SPAC1399.06delta (deletion, cell growth assay) PMID:37787768
- shk2 (PAK-like kinase Shk2): shk2delta (deletion, cell growth assay) PMID:19672306
- tts1: tts1delta (deletion, cell growth assay) PMID:37787768
- hsp3101: hsp3101delta (deletion, cell growth assay) PMID:37787768
- oaa1: oaa1delta (deletion, cell growth assay) PMID:37787768
- SPOM_SPCC622.15C: SPCC622.15cdelta (deletion, cell growth assay) PMID:37787768
- pex8: pex8delta (deletion, cell growth assay) PMID:37787768
- tfs1: tfs1delta (deletion, cell growth assay) PMID:37787768
- alg12: alg12delta (deletion, cell growth assay) PMID:37787768
- SPOM_SPAC1834.13: SPAC1834.13delta (deletion, cell growth assay) PMID:37787768
- sla1: sla1delta (deletion, cell growth assay) PMID:37787768
- hrp3 (CHD family chromatin remodeller Hrp3): hrp3delta (deletion, cell growth assay) PMID:37787768
- rad1: rad1delta (deletion, cell growth assay) PMID:37787768
- iph1: iph1delta (deletion, cell growth assay) PMID:37787768
- gmh3: gmh3delta (deletion, cell growth assay) PMID:37787768
- sst2: sst2delta (deletion, cell growth assay) PMID:37787768
- vps28: vps28delta (deletion, cell growth assay) PMID:37787768
- SPOM_SPBC3E7.11C (DNAJ domain-containing protein type Caj1/Djp1): SPBC3E7.11cdelta (deletion, cell growth assay) PMID:37787768
- sdj1: sdj1delta (deletion, cell growth assay) PMID:37787768
- pth2: pth2delta (deletion, cell growth assay) PMID:37787768
- elp1 (elongator subunit Iki3): elp1delta (deletion, cell viability assay) PMID:34984977
- snt1 (Set3 complex SANT/Myb domain subunit Snt1): snt1delta (deletion, cell growth assay) PMID:37787768
- reb1: reb1delta (deletion, cell growth assay) PMID:37787768
- SPOM_SPCC1322.09: SPCC1322.09delta (deletion, cell growth assay) PMID:37787768
- pet801: pet801delta (deletion, cell growth assay) PMID:37787768
- pdt1: pdt1delta (deletion, cell growth assay) PMID:37787768
- mug178: mug178delta (deletion, cell growth assay) PMID:37787768
- icl1: icl1delta (deletion, cell growth assay) PMID:37787768
- cti1: cti1delta (deletion, cell growth assay) PMID:37787768
- trk1: trk1delta (deletion, cell growth assay) PMID:37787768
- ntu2: ntu2delta (deletion, cell growth assay) PMID:37787768
- gos1: gos1delta (deletion, cell growth assay) PMID:37787768
- meu10 (GPI-anchored protein Meu10): meu10delta (deletion, cell growth assay) PMID:37787768
- pnu1: pnu1delta (deletion, cell growth assay) PMID:37787768
- pex19: pex19delta (deletion, cell growth assay) PMID:37787768
- pth1 (peptidyl-tRNA hydrolase Pth1): pth1delta (deletion, cell growth assay) PMID:37787768
- dli1 (meiotic dynein intermediate light chain Dli1/Dil1): dli1delta (deletion, cell growth assay) PMID:37787768
- gld1: gld1delta (deletion, cell growth assay) PMID:37787768
- osh41: osh41delta (deletion, cell growth assay) PMID:37787768
- SPOM_SPAC18G6.13: eas1delta (deletion, cell growth assay) PMID:37787768
- SPOM_SPAC56F8.12: SPAC56F8.12delta (deletion, cell growth assay) PMID:37787768
- pup1: mts6-1 (unknown, Not assayed or wild type, cell growth assay) PMID:23209828
- saw1: saw1delta (deletion, cell growth assay) PMID:37787768
- wtf16: wtf16delta (deletion, cell growth assay) PMID:37787768
- zds1: zds1delta (deletion, cell growth assay) PMID:37787768
- fft1: fft1delta (deletion, cell growth assay) PMID:37787768
- ubp9: ubp9delta (deletion, cell growth assay) PMID:37787768
- hsp3105: hsp3105delta (deletion, cell growth assay) PMID:37787768
- pus3: pus3delta (deletion, cell growth assay) PMID:37787768
- rpl3202: rpl3202delta (deletion, cell viability assay) PMID:34984977
- ctu1: ctu1delta (deletion, cell growth assay) PMID:37787768
- tif308: tif308delta (deletion, cell viability assay) PMID:34984977
- ubp2: ubp2delta (deletion, cell growth assay) PMID:37787768
- dus1: dus1delta (deletion, cell growth assay) PMID:37787768
- moe1 (translation initiation factor eIF3d): moe1delta (deletion, cell viability assay) PMID:34984977
- amt3: amt3delta (deletion, cell growth assay) PMID:37787768
- hbs1: hbs1delta (deletion, cell growth assay) PMID:37787768
- vps26: vps26delta (deletion, cell growth assay) PMID:37787768
- rud3 (golgin protein Rud3): rud3delta (deletion, cell growth assay) PMID:37787768
- sea4: sea4delta (deletion, cell growth assay) PMID:37787768
- SPOM_SPAC4H3.04C: SPAC4H3.04cdelta (deletion, cell growth assay) PMID:37787768
- SPOM_SPNCRNA.194: SPNCRNA.194+ (wild_type, Overexpression, cell growth assay) PMID:34984977
- swd22: swd22delta (deletion, cell growth assay) PMID:37787768
- cbf12: cbf12delta (deletion, cell growth assay) PMID:37787768
- pcf3 (CAF assembly factor complex subunit B Pcf3): pcf3delta (deletion, cell growth assay) PMID:37787768
- spp27: spp27delta (deletion, cell growth assay) PMID:37787768
- mix23: cid2+ (wild_type, Overexpression, cell growth assay) PMID:10036242
- SPOM_SPBC18A7.02C: SPBC18A7.02cdelta (deletion, cell growth assay) PMID:37787768
- cyp4: cyp4delta (deletion, cell growth assay) PMID:37787768
- pre6: mts7-1 (unknown, Not assayed or wild type, cell growth assay) PMID:23209828
- psl1: psl1delta (deletion, cell growth assay) PMID:37787768
- atg11: atg11delta (deletion, cell growth assay) PMID:37787768
- hpt1: hpt1delta (deletion, cell growth assay) PMID:37787768
- SPOM_SPBC119.16C: den11delta (deletion, cell growth assay) PMID:37787768
- gyp10: gyp10delta (deletion, cell growth assay) PMID:37787768
- toc1: toc1delta (deletion, cell growth assay) PMID:37787768
- igo1: igo1delta (deletion, cell growth assay) PMID:37787768
- tls1 (splicing factor Tls1): tls1delta (deletion, cell growth assay) PMID:37787768
- odc1: odc1delta (deletion, cell growth assay) PMID:37787768
- ale1: ale1delta (deletion, cell growth assay) PMID:37787768
- coq10: coq10delta (deletion, cell growth assay) PMID:19672306
- SPOM_SPBC2G5.01: SPBC2G5.01delta (deletion, cell growth assay) PMID:37787768
- pre4: mts9-1 (unknown, Not assayed or wild type, cell growth assay) PMID:23209828
- SPOM_SPBC16H5.12C: SPBC16H5.12cdelta (deletion, cell growth assay) PMID:37787768
- gls2: gls2delta (deletion, cell growth assay) PMID:37787768
- rpl1701: rpl1701delta (deletion, cell growth assay) PMID:37787768
- SPOM_SPAP27G11.12 (uncharacterized protein): hid3delta (deletion, cell viability assay) PMID:34984977; hid3delta (deletion, cell growth assay) PMID:37787768
- clr1: clr1delta (deletion, cell growth assay) PMID:37787768
- ppk26: pan302delta (deletion, cell growth assay) PMID:37787768
- cdd1: cdd1delta (deletion, cell growth assay) PMID:37787768
- mug65: spo73delta (deletion, cell growth assay) PMID:37787768
- elp6: elp6delta (deletion, cell viability assay) PMID:34984977
- rod1: rod1delta (deletion, cell growth assay) PMID:37787768
- SPOM_SPAC22H10.02: SPAC22H10.02delta (deletion, cell growth assay) PMID:37787768
- cyc1: cyc1delta (deletion, cell growth assay) PMID:37787768
- gst4: gst4delta (deletion, cell growth assay) PMID:37787768
- cbp3: cbp3delta (deletion, cell growth assay) PMID:37787768
- ebs1: esl1delta (deletion, cell growth assay) PMID:37787768
- ivn1 (aminophospholipid translocase regulatory protein Ivn1): ivn1delta (deletion, cell growth assay) PMID:37787768
- aat1: aat1delta (deletion, cell growth assay) PMID:37787768
- spa1 (ornithine decarboxylase antizyme spa1): spa1delta (deletion, cell growth assay) PMID:37787768
- php5: php5delta (deletion, cell viability assay) PMID:34984977
- rpn11 (proteasome regulatory particle lid subunit RPN11): rpn11+ (wild_type, Overexpression, cell growth assay) PMID:10036242; rpn11+ (wild_type, Overexpression, cell growth assay) PMID:8569688; rpn11delta643-927(nt) (partial_nucleotide_deletion, Not assayed or wild type, cell growth assay) PMID:14758541; 1 more
- hse1: hse1delta (deletion, cell growth assay) PMID:37787768
- gpd1: gpd1delta (deletion, cell viability assay) PMID:34984977
- ctr1: ctr1delta (deletion, cell growth assay) PMID:37787768
- ats1: ats1delta (deletion, cell growth assay) PMID:37787768
- SPOM_SPBC1711.09C: SPBC1711.09cdelta (deletion, cell growth assay) PMID:37787768
- emp70: emp70delta (deletion, cell growth assay) PMID:37787768
- SPOM_SPAPB8E5.08: SPAPB8E5.08delta (deletion, cell growth assay) PMID:37787768
- vps8: vps8delta (deletion, cell growth assay) PMID:37787768
- pph3: pph3delta (deletion, cell growth assay) PMID:37787768
- mlo2 (ubiquitin protein ligase E3 component mlo2): mlo2delta (deletion, cell growth assay) PMID:37787768
- rtf2: rtf2delta (deletion, cell growth assay) PMID:37787768
- nbr1: nbr1delta (deletion, cell growth assay) PMID:37787768
- mae1: mae1delta (deletion, cell growth assay) PMID:37787768
- rga7: rga7delta (deletion, cell growth assay) PMID:37787768
- rnf13 (RING finger protein): rnf13delta (deletion, cell growth assay) PMID:37787768
- snf5: snf5delta (deletion, cell growth assay) PMID:37787768
- pyp1: pyp1delta (deletion, cell growth assay) PMID:19672306; pyp1delta (deletion, cell growth assay) PMID:37787768
- SPOM_SPBC530.15C: shp2delta (deletion, cell growth assay) PMID:37787768
- SPOM_SPAC8C9.04: SPAC8C9.04delta (deletion, cell growth assay) PMID:37787768
- atb2: atb2delta (deletion, cell growth assay) PMID:37787768
- erm1: erm1delta (deletion, cell viability assay) PMID:34984977
- tor1: tor1delta (deletion, cell viability assay) PMID:34984977
- isp6: isp6delta (deletion, cell growth assay) PMID:37787768
- med6: med6delta (deletion, cell growth assay) PMID:37787768
- shy1: shy1delta (deletion, cell growth assay) PMID:37787768
- SPOM_SPNCRNA.808: SPNCRNA.808((-7)-150) (partial_nucleotide_deletion, Overexpression, cell growth assay) PMID:34984977
- aly1: aly1delta (deletion, cell growth assay) PMID:37787768
- fra2: fra2delta (deletion, cell growth assay) PMID:37787768
- dcw1: dcw1delta (deletion, cell growth assay) PMID:37787768
- pre3: mts8-1 (disruption, Not assayed or wild type, cell growth assay) PMID:23209828
- isp7: isp7delta (deletion, cell growth assay) PMID:37787768
- SPOM_SPBC106.03: SPBC106.03delta (deletion, cell growth assay) PMID:37787768
- vps3: vps3delta (deletion, cell growth assay) PMID:37787768
- avt5: avt5delta (deletion, cell growth assay) PMID:37787768
- ufd2: ufd2delta (deletion, cell growth assay) PMID:37787768
- thi9: thi9delta (deletion, cell growth assay) PMID:37787768
- gcs2: gcs2delta (deletion, cell growth assay) PMID:37787768
- SPOM_SPAC12B10.01C: hul6delta (deletion, cell growth assay) PMID:37787768
- atg7: atg7delta (deletion, cell growth assay) PMID:37787768
- mpn1: mpn1delta (deletion, cell growth assay) PMID:37787768
- bcp1: bcp1delta (deletion, cell growth assay) PMID:37787768
- SPOM_SPAC227.17C: rea1delta (deletion, cell viability assay) PMID:34984977
- pex11 (peroxin pex11): pex11delta (deletion, cell growth assay) PMID:37787768
- SPOM_SPCC613.03: ssp120delta (deletion, cell growth assay) PMID:37787768
- rpl35A02: rpl35A02delta (deletion, cell growth assay) PMID:37787768
- ght5 (plasma membrane high-affinity glucose/fructose:proton symporter Ght5): ght5delta (deletion, cell growth assay) PMID:37787768
- gpa2: gpa2delta (deletion, cell growth assay) PMID:37787768
- SPOM_SPBC115.03: SPBC115.03delta (deletion, cell growth assay) PMID:37787768
- atg43: atg43delta (deletion, cell growth assay) PMID:37787768
- lub1: lub1delta (deletion, cell growth assay) PMID:37787768
- sqs2: sqs2delta (deletion, cell growth assay) PMID:37787768
- wdr83 (WD repeat-containing protein): wdr83delta (deletion, cell growth assay) PMID:37787768
- git11: git11delta (deletion, cell growth assay) PMID:37787768
- rga10: rga10delta (deletion, cell growth assay) PMID:37787768
- spt2: spt2delta (deletion, cell growth assay) PMID:37787768
- pka1: pka1delta (deletion, cell viability assay) PMID:34984977; pka1delta (deletion, cell growth assay) PMID:37787768
- snd1: snd1delta (deletion, cell growth assay) PMID:37787768
- saf1: saf1delta (deletion, cell growth assay) PMID:37787768
- sst4: sst4delta (deletion, cell growth assay) PMID:37787768
- spt6: spt6delta (deletion, cell growth assay) PMID:37787768
- iec5: iec5delta (deletion, cell growth assay) PMID:37787768
- get1: get1delta (deletion, cell growth assay) PMID:37787768
- hsr1: hsr1delta (deletion, cell growth assay) PMID:37787768
- upf1: upf1delta (deletion, cell growth assay) PMID:37787768; upf1delta (deletion, cell growth assay) PMID:41501458
- snf30: snf30delta (deletion, cell growth assay) PMID:37787768
- imt1: imt1delta (deletion, cell growth assay) PMID:37787768
- otg3: otg3delta (deletion, cell growth assay) PMID:37787768
- SPOM_SPCC16A11.03C: SPCC16A11.03cdelta (deletion, cell growth assay) PMID:37787768
- fkh1: fkh1delta (deletion, cell growth assay) PMID:23551936
- atg6 (beclin family protein): atg6delta (deletion, cell growth assay) PMID:37787768
- oca2: oca2delta (deletion, cell growth assay) PMID:37787768
- rpl1002 (60S ribosomal protein L10): rpl1002delta (deletion, cell growth assay) PMID:37787768
- SPOM_SPNCRNA.989 (ncRNA): SPNCRNA.989delta (deletion, cell viability assay) PMID:34984977
- SPOM_SPAC212.01C (uncharacterized protein): SPAC212.01cdelta (deletion, cell growth assay) PMID:37787768
- ebp1: ebp1delta (deletion, cell growth assay) PMID:37787768
- trx2: trx2delta (deletion, cell growth assay) PMID:19672306
- fsv1: fsv1delta (deletion, cell growth assay) PMID:37787768
- aut12: mon1delta (deletion, cell growth assay) PMID:37787768
- trm61: trm61delta (deletion, cell growth assay) PMID:37787768
- upf2 (nonsense-mediated decay protein Upf2): upf2delta (deletion, cell growth assay) PMID:37787768
- nas6: nas6delta (deletion, cell growth assay) PMID:37787768
- mic60: mic60delta (deletion, cell growth assay) PMID:37787768
- adn2: adn2delta (deletion, cell growth assay) PMID:37787768
